CELL LEADING EDGE
Homo sapiens, Enrichr library COMPARTMENTS Curated 2025

Set type: proteins located in a subcellular compartment
Resource: https://compartments.jensenlab.org/Search

Genes (296):
APBB1, PTPRM, PABPC1, RIGI, SHISA9, FAM107A, TLN1, RIPOR1, JCAD, SHTN1, P4HB, KCNB1, CARMIL3, CDC42BPB, PTK2B, GABRG1, ARFIP2, MYO1D, KCNC4, APBB2, CDC42BPG, ROBO2, KCNN4, VPS72, AKAP5,
PLCE1, LAYN, CD2AP, PLCG2, ACTN1, MYO6, PTK6, SNX9, MKLN1, FIGNL2, IFIT5, PLEKHO1, FZR1, FAM89B, DAGLA, MTSS2, THY1, ARHGEF6, AAK1, MTM1, LMO4, STX3, SCYL3, FGD4, SLC39A6,
VIL1, PLEKHG5, PARVB, LIMK1, ABCA7, ARPC3, S100A11, ITGA5, ABLIM1, GABRA6, ABI2, S100A6, TIRAP, WASF3, KCNC3, FBXL15, ACTG2, AVIL, CDH2, STX4, COBL, DLC1, AKT2, IQGAP1, KPTN,
FSCN3, RAC2, TOX4, APPL1, FSCN1, TRPV4, ITGB4, KANK1, AMPH, SSH1, SH3BGRL3, UNC5C, EGFR, PHACTR4, CIB1, DUOX2, PLA2G4F, KCNC2, GABRA5, SHISA6, ARHGEF2, CARMIL1, ARF4, NCKAP1, ADGRE2,
PLXND1, CYFIP1, HIP1R, ALS2, ARHGAP44, WWC1, PLEKHH2, CTTN, MYLK, BAIAP2, APPL2, ROCK1, PIP5K1A, BCAR1, WASF1, TESC, ABI1, PLEK2, ABITRAM, PDLIM4, FERMT1, TPM1, FGD5, PKN2, TWF2,
ITGAV, SYNE2, FGD6, ITGB3, CARMIL2, ACTR3, SCIMP, SH3YL1, FYCO1, PROC, RAB13, C2CD5, KITLG, STMN2, PLCG1, SHISA7, GABRA1, PEAR1, SLK, GLMN, RNASEH1, MYH9, DUSP22, GABRA4, SLC25A23,
DOCK8, HDAC6, INPP5J, ABLIM3, PTPRK, NHERF1, PDPN, INSR, ARPC2, HAX1, GABRA2, ARHGAP18, ARPIN-AP3S2, GABRG3, DDX3X, VASP, SRGAP2, SLC9A1, PSD3, KCNA2, CORO1B, EVL, NF2, NCOA3, USH2A,
ASAP3, ACTA1, CCDC88A, DST, CADM4, ITGB1, EEF1A1, POTEF, SH3RF1, RNASE1, RDX, AMOT, CAPRIN1, LDB2, PPP1R9B, ARHGAP31, DUOXA1, ABI3, AIF1, LIMA1, IQGAP2, GRIA1, PSD4, PACSIN1, FGD1,
SNTG1, GABRE, RHOA, PLEKHA1, GPER1, PHLDB2, DPP4, ACTC1, FLOT2, PLEK, FLOT1, BRK1, MPP2, PKN1, DAG1, ACTA2, NHS, STX2, DGKZ, ARF6, CORO1C, MAPT, GABRA3, DUOXA2, PXDN,
MTSS1, WASF2, KNSTRN, OCLN, ARHGEF7, EPHA2, BCAS3, NME1, SHISA8, SGCE, MYADM, PALLD, CLRN1, DUOX1, CD44, EPS8L3, MACF1, TSC1, GABRG2, KCNC1, PODXL, PTPN13, MYO9B, MTMR14, DBNL,
SPATA13, SNX5, RPS3, S100B, TUBB3, CXCR4, ACAP2, CASP8, ATP2B4, EPS8, PRKD2, RINL, VAMP7, AKT1, CLASP2, CDK6, SH3BP1, KIF18A, LAMP5, CNTNAP2, TMEM87A, DPYSL3, RAPGEF3, PSD2, EPS8L1,
FGD2, ANTXR1, SPTBN1, BMX, CDC42BPA, SPEF1, ARF1, ITGB1BP1, JMY, FGD3, PHPT1, PTGES2, INPP5K, PTPRU, UNC5A, MYO5A, DPP9, CORO1A, EZR, NME2, EPS8L2
